GO term: UAC codon-amino acid adaptor activity
Species: Drosophila melanogaster
Database: Gene Ontology annotations
Description: A triplet codon-amino acid adaptor activity that recognizes a UAC codon.
Identifier: GO:0033410
Synonyms: TAC codon-amino acid adaptor activity
Parent terms: is a triplet codon-amino acid adaptor activity
Aspect: molecular function
Evidence codes: ISM sequence model

Genes annotated directly (13):
- tRNA:Tyr-GTA-2-1 (transfer RNA:Tyrosine-GTA 2-1): enables, ISM PMID:26673694
- mt:tRNA:Tyr-GTA (mitochondrial transfer RNA:Tyrosine-GTA): enables, ISM PMID:18957446
- tRNA:Tyr-GTA-1-1 (transfer RNA:Tyrosine-GTA 1-1): enables, ISM PMID:26673694
- tRNA:Tyr-GTA-1-4 (transfer RNA:Tyrosine-GTA 1-4): enables, ISM PMID:26673694
- tRNA:Tyr-GTA-1-5 (transfer RNA:Tyrosine-GTA 1-5): enables, ISM PMID:26673694
- mt:tRNA:Arg-TCG (mitochondrial transfer RNA:Arginine-TCG): enables, ISM PMID:18957446
- tRNA:Tyr-GTA-1-7 (transfer RNA:Tyrosine-GTA 1-7): enables, ISM PMID:26673694
- tRNA:Tyr-GTA-1-2 (transfer RNA:Tyrosine-GTA 1-2): enables, ISM PMID:26673694
- tRNA:Tyr-GTA-1-6 (transfer RNA:Tyrosine-GTA 1-6): enables, ISM PMID:26673694
- tRNA:Tyr-GTA-1-3 (transfer RNA:Tyrosine-GTA 1-3): enables, ISM PMID:26673694
- mt:tRNA:Pro-TGG (mitochondrial transfer RNA:Proline-TGG): enables, ISM PMID:18957446
- tRNA:Tyr-GTA-1-9 (transfer RNA:Tyrosine-GTA 1-9): enables, ISM PMID:26673694
- tRNA:Tyr-GTA-1-8 (transfer RNA:Tyrosine-GTA 1-8): enables, ISM PMID:26673694
